Organism: Rattus norvegicus
Source: Rat Genome Database disease ontology annotations
Evidence codes: ISO sequence orthology

Genes annotated directly: ISO from CTD (5):
Lfng, Hes7, Ripply2, Mesp2, Dll3

Further genes annotated to more specific terms (1):
Dmrt2

Disease: Spondylocostal Dysostosis, Autosomal Recessive
Identifier: DOID:9006006
Synonyms: COSTOVERTEBRAL DYSPLASIA; VERTEBRAL ANOMALIES
Parent terms: is a spondylocostal dysostosis; is a autosomal recessive disease
Child terms with annotated genes: spondylocostal dysostosis 7 (1); spondylocostal dysostosis 6 (1); spondylocostal dysostosis 3 (1); spondylocostal dysostosis 2 (1); spondylocostal dysostosis 4 (1); spondylocostal dysostosis 1 (2)
